LINC01517
Homo sapiens, Enrichr library lncHUB lncRNA Co-Expression

Set type: genes whose expression correlates most with the named gene across public RNA-seq samples
Resource: https://amp.pharm.mssm.edu/lnchub/

Genes (100):
ABCA10 ABHD14A-ACY1 ACADM ACER2 ACOT11 ACSF2 ACSM6 ACY1 AGMAT AGXT2 AK4 AKR1C3 ALDH6A1 AOC2 AURKC AXDND1 BHMT BKGD BMP3 BPGM CCDC198 CLCN5 CRYL1 CT55 CUBN
DAPK1 DHDH FAM151A FAM222B FBP1 FBP2 FBXW12 FCRLB GALM GATM GCNT4 GLDC GLYAT GPRC5C HMGCS2 HNF1B HOGA1 HSFY1 HSFY2 IFNW1 ITM2B KL LAMTOR5 MAN1C1 MIOX
MRGPRX2 NAT8 NHERF4 NPAS2 NR6A1 OR1J1 OR1J4 PADI3 PALM3 PBLD PDZK1 PEPD PLA2G2F PRAMEF18 PTH1R RADX RNF212B SEC61G SHMT1 SLC12A3 SLC13A3 SLC17A1 SLC1A6 SLC22A12 SLC22A13
SLC22A8 SLC2A6 SLC34A1 SLC34A3 SLC36A2 SLC5A12 SLC6A8 SLC7A13 STX3 TERB1 TINAG TMEM174 TMEM207 TMEM97 TNFRSF21 UGT1A10 UGT1A8 UGT1A9 UGT2B7 XPNPEP2 ZAR1L ZNF492 ZNF578 ZNF888 ZSCAN5C
